trifluoperazine TTD 00011549
Homo sapiens, Enrichr library DSigDB

Set type: genes related to a drug: targets, kinase assay hits, perturbation signatures and literature links
Resource: http://tanlab.ucdenver.edu/DSigDB/DSigDBv1.0/

Genes (25):
TP53, CYP1A2, RAD52, CALM1, RGS4, CYP2D6, TDP1, DRD1, KCNH2, GLP1R, THPO, SMAD3, CALM2, PTGER2, ATXN2, HTR2C, CBX1, HTR2A, USP1, EHMT2, MAPK1, STK33, CALM3, CYP3A4, CYP2C19
